lateral mesoderm development
Mus musculus, miEAA, miRPathDB GO Biological process mature

microRNAs (2):
- mmu-miR-133a-3p
- mmu-miR-133b-3p
